Set: PMC10319845-mmc5.xlsx-231 siE siRA siRB down-siRelB Down siEZH2 Down
Species: Homo sapiens
Database: Enrichr library Rummagene signatures
Study: PMC10319845
Set type: gene sets mined from supplementary tables of open-access papers
Resource: https://rummagene.com/

Labelled down (153):
ADAMTS12 ADK AGO1 AKAP12 ANAPC1 ANO6 ANXA3 AP3D1 ARL4C ASB2 AZIN1 BCAP29 BIN3 BLTP2 CALD1 CAMSAP2 CCL28 CCNJL CD2AP CDK12 CELF1 CHD1 CIZ1 CMPK1 CRTC3
CSDE1 CSNK2A2 CTNS DCTD DDHD2 DEK DENND1A DENND5A DIAPH1 DIAPH3 DICER1 DSP E2F6 FAF1 FAM20B FANCD2 FAT4 FBXO17 FOXN3 FUT4 GABPA GDI1 GLO1 GLOD4 GOLGA7
GPR176 GRK2 GRK6 GXYLT1 HAS2 HDAC9 HIPK2 HMGN2 HS3ST3B1 IL1R1 ILRUN INSR ITGA3 KLF4 KRT7 LCP1 LIMK1 LSM5 MACROH2A1 MAEA MAFG MARCKS MBP MCOLN3 MED22
MICA MICB MLLT1 MON1B MREG MRPS27 MYOF NIBAN1 NOTCH2 NPLOC4 NSMAF OFD1 OPHN1 OSBPL11 PABPC4 PAN3 PERP PHF19 PHLDA1 PKP3 PKP4 POFUT4 POGLUT3 POGZ POLA1
PPIB PRDM4 PRKAA1 PRMT6 PTEN PTPN2 PTPN21 RAD21 RAD51AP1 RAP1B RAP1BL REPIN1 REXO1 RNF130 RNF4 RRP1B SACK1H SAE1 SCD SERTAD4 SETD3 SFPQ SLAMF7 SNX5 SRP9
SSU72 STAG1 STX17 SUDS3 SZRD1 TACC2 TBK1 TCOF1 TFPI TGFA THAP12 THBS1 TIAM1 TMBIM6 TP53BP2 TRIB2 TRPM7 TXNRD1 UAP1L1 UBQLN1 USP9X WBP1L WRNIP1 YBX3 ZCCHC7
ZDHHC18 ZNF146 ZNF317
